Organism: Gallus gallus
Source: Gene Ontology annotations
Aspect: molecular function
Evidence codes: IBA biological aspect of ancestor; IEA electronic annotation

Genes annotated directly (2):
- SARS1 (seryl-tRNA synthetase 1): enables, IEA; IBA
- SARS2 (seryl-tRNA synthetase 2, mitochondrial): enables, IEA; IBA

GO term: serine-tRNA ligase activity
Catalysis of the reaction: ATP + L-serine + tRNA(Ser) = AMP + diphosphate + L-seryl-tRNA(Ser). Also catalyzes the formation of L-seryl-tRNA(Sec) from tRNA(Sec), the special tRNA for selenocysteine.
Identifier: GO:0004828
Synonyms: seryl-tRNA synthetase activity
Parent terms: is a aminoacyl-tRNA ligase activity
